GO term: centrosome-templated microtubule nucleation
Species: Dictyostelium discoideum
Database: Gene Ontology annotations
Description: The 'de novo' formation of a microtubule, in which tubulin heterodimers form metastable oligomeric aggregates from the centrosome.
Identifier: GO:0090222
Parent terms: is a microtubule nucleation by microtubule organizing center
Aspect: biological process
Evidence codes: IEA electronic annotation

Genes annotated directly (1):
- DDB_G0285313 (hypothetical protein): involved in, IEA
